Organism: Drosophila melanogaster
Source: Alliance of Genome Resources curated wild-type expression

Genes expressed here (2):
- ChAT (Choline acetyltransferase): (third instar larval stage, in situ reporter) PMID:27845623; (third instar larval stage, immunohistochemistry) PMID:27845623
- Hug (Hugin): (third instar larval stage, RNA in situ) PMID:17436293; (third instar larval stage, in situ reporter) PMID:24960360; 1 more

Structure: larval pharynx-innervating Hugin neuron
Larval Hugin neuron that projects to the anterior pharynx. The neurites leave the subesophageal ganglion, make a U-turn and terminate at the anterior region of the dorsal pharyngeal muscles. This neuron is part of the dopaminergic SM1 cluster of the larval brain. There are two of these cells per hemisphere, the vast majority of their synaptic inputs are from interneurons, and they do not have synaptic outputs within the central nervous system (Schlegel et al., 2016).
Identifier: FBbt:00110350
Synonyms: hugin-PH; larval dopaminergic SM1-2 neuron; larval Hugin neuron of the pharynx; SM1-2 neuron
Parent terms: is a larval gut-innervating neuron; is a larval dopaminergic SM1 neuron; is a larval Hugin neuron
